Organism: Drosophila melanogaster
Source: Alliance of Genome Resources disease annotations
Evidence codes: IEA electronic annotation

Associated genes (1):
- ATP7 (ATP7): implicated via orthology, IEA based on ATP7A (Hsa), CCC2 (Sce)

Disease: occipital horn syndrome
A metal metabolism disorder characterized by hyperelastic and bruisable skin, hernias, bladder diverticula, hyperextensible joints, varicosities, abnormal copper transport, and multiple skeletal abnormalities that has material basis in X-linked recessive inheritance of mutations in ATP7A on Xq21.1. This disorder is allelic to Menkes disease.
Identifier: DOID:0111272
Synonyms: EDS9; EDS IX; Ehlers-Danlos syndrome, occipital horn type; Ehlers-Danlos syndrome type 9; Ehlers-Danlos syndrome type IX; OHS
Parent terms: is a X-linked recessive disease; is a Ehlers-Danlos syndrome; is a cutis laxa; is a metal metabolism disorder
